Set: MP:0010279 increased gastrointestinal tumor incidence
Species: Mus musculus
Database: Enrichr library MGI Mammalian Phenotype 2017
Set type: genes associated with a phenotype

Genes (17):
Ctnnb1, Pten, Msh2, Kit, Nlrp6, Apc, Msh6, Sirt2, Tlr2, Tnk1, Ltbp4, Mlh1, Pinx1, Ndrg2, Stk11, Men1, B3gnt6
